Term: osteocyte
Species: Homo sapiens
Database: TISSUES (Jensen lab), knowledge channel; confidence from 1 to 5
Description: A cell that is characteristic of adult bone and is isolated in a lacuna of the bone substance.
Identifier: BTO:0002038
Parent terms: is a osteogenic cell; part of bone
Aspect: BrendaTissueOBO

Genes annotated directly (1):
- CUEDC2 (CUE domain containing 2): confidence 4, UniProtKB-RC
